# calcium ion transport into cytosol

Organism: Homo sapiens
Source: Gene Ontology annotations
Aspect: biological process
Evidence codes: IDA direct assay; IEA electronic annotation; ISS sequence or structural similarity; TAS traceable author statement

The directed movement of calcium ions (Ca2+) into the cytosol.

Genes annotated directly (11):
- CACNA2D1 (calcium voltage-gated channel auxiliary subunit alpha2delta 1): involved in, ISS PMID:25527503
- TRPV5 (transient receptor potential cation channel subfamily V member 5): involved in, IEA
- JPH1 (junctophilin 1): involved in, TAS PMID:19095005; IEA
- RYR2 (ryanodine receptor 2): involved in, IDA PMID:17921453
- JPH2 (junctophilin 2): involved in, TAS PMID:19095005; IEA
- CACNB3 (calcium voltage-gated channel auxiliary subunit beta 3): involved in, ISS PMID:25527503
- SLC8A3 (solute carrier family 8 member A3): involved in, IEA
- JPH3 (junctophilin 3): involved in, TAS PMID:19095005; IEA
- SLC8A1 (solute carrier family 8 member A1): involved in, ISS
- CACNA1C (calcium voltage-gated channel subunit alpha1 C): involved in, TAS PMID:19095005; ISS
- JPH4 (junctophilin 4): involved in, TAS PMID:19095005; IEA

Identifier: GO:0060402
Parent terms: is a positive regulation of cytosolic calcium ion concentration; is a calcium ion transmembrane import into cytosol
